Cogan's syndrome
Homo sapiens, Enrichr library Rare Diseases GeneRIF Gene Lists

Set type: genes associated with a disease
Resource: https://www.ncbi.nlm.nih.gov/gene/about-generif

Genes (12):
ASXL2, EBF3, NACC1, NPHP1, NPHP4, PARP1, PNKP, PTPRJ, RTEL1, SETX, SYNJ1, XRCC1
